Organism: Homo sapiens
Source: Gene Ontology annotations
Aspect: biological process
Evidence codes: IBA biological aspect of ancestor; IDA direct assay; IEA electronic annotation; ISS sequence or structural similarity

Genes annotated directly (7):
- AVP (arginine vasopressin): involved in, IBA; IEA
- AVPR1A (arginine vasopressin receptor 1A): involved in, IBA; IEA
- F2R (coagulation factor II thrombin receptor): involved in, ISS; IEA
- FGA (fibrinogen alpha chain): involved in, IDA (occurs in arteriole; occurs in cremaster muscle; occurs in aorta; occurs in femoral artery) PMID:15739255; IEA
- FGB (fibrinogen beta chain): involved in, IDA (occurs in arteriole; occurs in cremaster muscle; occurs in aorta; occurs in femoral artery) PMID:15739255
- FGG (fibrinogen gamma chain): involved in, IDA (occurs in arteriole; occurs in cremaster muscle; occurs in aorta; occurs in femoral artery) PMID:15739255; IEA
- TBXA2R (thromboxane A2 receptor): involved in, IBA; IEA

Genes annotated directly: involved in, ISS (4):
ADRA1A, CAV1, SMTNL1, TRPM4

Genes annotated directly: involved in, IEA (10):
ABL1, CASR, CD38, FAAH, GJA5, HRH1, HRH2, HTR2A, TACR1, TBXAS1

Genes annotated directly: involved in, IBA (4):
ADRA1D, AVPR1B, AVPR2, OXTR

Further genes annotated to more specific terms (3):
- MYLK (myosin light chain kinase)
- OXGR1 (oxoglutarate receptor 1)
- MIR21 (microRNA 21)

GO term: positive regulation of vasoconstriction
Any process that activates or increases the frequency, rate or extent of vasoconstriction.
Identifier: GO:0045907
Synonyms: up regulation of vasoconstriction; up-regulation of vasoconstriction; upregulation of vasoconstriction
Parent terms: is a regulation of vasoconstriction; is a positive regulation of multicellular organismal process
Regulates: positively regulates vasoconstriction
Child terms with annotated genes: positive regulation of vascular associated smooth muscle contraction (3)
